Organism: Homo sapiens
Source: Harmonizome dataset PFOCR Pathway Figure Associations 2024
Set type: pathway
Association: protein-pathway associations extracted from figures in published literature
Measurement: association by literature curation

Genes (8):
- C2 (complement C2)
- CD59 (CD59 molecule (CD59 blood group))
- C5 (complement C5)
- FH (fumarate hydratase)
- CR1 (complement C3b/C4b receptor 1 (Knops blood group))
- CD46 (CD46 molecule)
- C3 (complement C3)
- C1S (complement C1s)

Gene list: PMC2955993__F1
Complement and Periodontitis (Pathway Figure Optical Character Recognition, )
Study: PMC2955993
Link: https://pfocr.wikipathways.org/figures/PMC2955993__F1.html
